# Arachidonic acid (HMDB01043)

Organism: Homo sapiens
Source: Enrichr library HMDB Metabolites
Set type: enzymes and proteins linked to a metabolite
Resource: http://www.hmdb.ca/downloads

Genes (52):
ACOT2, ACOT4, ACOT7, ACOT8, ALOX12, ALOX12B, ALOX15, ALOX15B, ALOX5, BAAT, CYP19A1, CYP1A1, CYP1A2, CYP1B1, CYP2A13, CYP2A6, CYP2A7, CYP2B6, CYP2C19, CYP2C8, CYP2C9, CYP2D6, CYP2E1, CYP2F1, CYP2J2,
CYP2S1, CYP3A4, CYP3A43, CYP3A5, CYP3A7, CYP4A11, CYP4A22, CYP4B1, CYP4F3, CYP4X1, CYP4Z1, OXER1, PLA2G10, PLA2G12B, PLA2G1B, PLA2G2A, PLA2G2D, PLA2G2E, PLA2G2F, PLA2G3, PLA2G4A, PLA2G4B, PLA2G5, PLA2G6, PPARG,
PTGS1, PTGS2
